Phenotype: Generalized microdontia
Species: Homo sapiens
Database: Human Phenotype Ontology gene annotations
Description: A generalized form of microdontia.
Identifier: HP:0006311
Synonyms: Decreased tooth mass; Decreased width of all teeth; Generalised microdontia
Parent terms: is a Microdontia

Genes with this phenotype in their diseases (1):
- LAMB3 (laminin subunit beta 3): amelogenesis imperfecta type 1A (OMIM:104530)
